# ASCL2 (achaete-scute family bHLH transcription factor 2) (part 3 of 4)

Organism: Homo sapiens
Source: GTRD 20.06
Method: at least one ChIP-seq meta-cluster of the factor in the promoter, -1000 to +100 bp from the transcription start site

Bound genes, continued:
IQCH-AS1, IQGAP1, IQSEC1, IQUB, IRAG1-AS1, IRAG2, IRAK1BP1, IRAK4, IREB2, IRF2, IRF2-DT, IRF2BPL, IRF3, IRF7, IRF9, IRGQ, IRS2, ISCA1, ISG15, ISG20, ISG20L2, ISLR2, ISOC1, ISOC2, IST1,
ISX, ISY1, ISY1-RAB43, ITFG1, ITFG2, ITFG2-AS1, ITGA1, ITGA11, ITGAE, ITGAV, ITGB1, ITGB1-DT, ITGB1BP1, ITGB2, ITGB3BP, ITGB5, ITGB8, ITK, ITM2A, ITM2C, ITPA, ITPKB, ITPKB-IT1, ITPKC, ITPR1,
ITPR1-DT, ITPR2, ITPRID1, ITPRID2, ITPRIP, ITPRIPL2, ITSN1, IVD, IVL, IWS1, IZUMO4, JADE1, JAG1, JAGN1, JAK2, JAK3, JAM3, JKAMP, JMJD1C, JMJD4, JMJD6, JMY, JOSD2, JPH4, JPT2,
JPX, JRK, JRKL, JSRP1, JTB, JUNB, JUP, KANK1, KANSL1, KANSL1-AS1, KANSL1L, KANSL2, KANSL3, KAT14, KAT5, KAT6A, KAT7, KATNA1, KAZALD1, KAZALD1-DT, KAZN, KBTBD3, KBTBD4, KBTBD6, KBTBD6-DT,
KBTBD7, KCNAB2, KCNB1, KCNC2, KCND3-IT1, KCNIP2, KCNIP2-AS1, KCNIP4, KCNJ3, KCNK1, KCNMB2, KCNN2, KCNN3, KCNQ2, KCNS3, KCTD10, KCTD14, KCTD15, KCTD16, KCTD20, KCTD21, KCTD21-AS1, KCTD3, KCTD5, KCTD7,
KCTD9, KDF1, KDM1A, KDM2A, KDM3A, KDM3B, KDM4B, KDM4C, KDM4D, KDM5A, KDM5B, KDM5D, KDM7A, KDSR, KDSR-DT, KGD4, KHDC1, KHDC4, KHDRBS3, KIAA0087, KIAA0232, KIAA0319, KIAA0319L, KIAA0753, KIAA0825,
KIAA1143, KIAA1191, KIAA1217, KIAA1328, KIAA1586, KIAA1671, KIAA1755, KIAA1958, KIAA2013, KICS2, KIDINS220, KIF11, KIF12, KIF13B, KIF15, KIF16B, KIF18A, KIF1A, KIF1B, KIF20A, KIF20B, KIF21A, KIF23, KIF23-AS1, KIF25,
KIF26B, KIF27, KIF2A, KIF2C, KIF3A, KIF3B, KIF4A, KIF5B, KIF5C, KIF9, KIFBP, KIFC1, KIFC2, KIN, KITLG, KIZ, KLC1, KLC2, KLF4, KLHDC1, KLHDC10, KLHDC2, KLHDC3, KLHDC7A, KLHDC8A,
KLHDC8B, KLHDC9, KLHL18, KLHL2, KLHL20, KLHL22, KLHL25, KLHL26, KLHL27, KLHL28, KLHL42, KLHL7, KLHL8, KLK2, KLK4, KLKB1, KLLN, KLRG1, KLRK1, KMO, KMT2B, KMT2C, KMT2D, KMT2E, KMT5A,
KMT5B, KMT5C, KNL1, KNSTRN, KNTC1, KPNA1, KPNA2, KPNA3, KPNA4, KPNA5, KPNA6, KPNB1, KPNB1-DT, KPTN, KRABD2, KRAS, KRCC1, KRIT1, KRR1, KRT18, KRT18P34, KRT18P57, KRT19, KRT2, KRT4,
KRT7, KRT8, KRT80, KRT8P22, KRTAP10-5, KRTAP27-1, KRTAP3-1, KRTAP9-6, KRTCAP2, KSR2, KTI12, KTN1, KXD1, KYAT1, KYAT3, L2HGDH, L3HYPDH, L3MBTL2, LACC1, LACTB, LACTB2, LACTB2-AS1, LAD1, LAIR2, LAMA3,
LAMB1, LAMB3, LAMC1, LAMC2, LAMP1, LAMTOR1, LAMTOR2, LAMTOR3, LAMTOR5, LAMTOR5-AS1, LANCL1, LANCL2, LAP3, LAPTM4A, LARGE2, LARP1, LARP1B, LARP4, LARP4B, LARP7, LARS1, LARS2, LAS1L, LAT2, LATS2,
LBHD1, LCA5L, LCDR, LCEP4, LCK, LCLAT1, LCMT2, LCP1, LDB1, LDHA, LDHB, LDLR, LDLRAD4, LDLRAD4-AS1, LDOC1, LEF1, LEF1-AS1, LEKR1, LEMD2, LEMD3, LENG8, LENG8-AS1, LEO1, LEPR, LEPROT,
LETM2, LFNG, LGALS12, LGALS3BP, LGALS8, LGALS8-AS1, LGI3, LGR4-AS1, LHX6, LIAS, LIAT1, LIFR, LIG1, LIG3, LIG4, LIMA1, LIMCH1, LIMK2, LIMS1, LIN28B-AS1, LIN37, LIN52, LIN54, LIN7A, LIN7B,
LIN9, LINC00114, LINC00161, LINC00240, LINC00330, LINC00339, LINC00467, LINC00471, LINC00474, LINC00536, LINC00652, LINC00662, LINC00665, LINC00680, LINC00852, LINC00853, LINC00870, LINC00877, LINC00881, LINC00885, LINC00886, LINC00898, LINC00933, LINC00957, LINC00964,
LINC01012, LINC01089, LINC01091, LINC01128, LINC01159, LINC01168, LINC01252, LINC01275, LINC01278, LINC01310, LINC01315, LINC01348, LINC01354, LINC01399, LINC01409, LINC01411, LINC01431, LINC01451, LINC01497, LINC01535, LINC01547, LINC01549, LINC01569, LINC01607, LINC01623,
LINC01635, LINC01654, LINC01686, LINC01703, LINC01767, LINC01777, LINC01805, LINC01844, LINC01849, LINC01852, LINC01876, LINC01902, LINC01926, LINC01944, LINC01962, LINC01970, LINC01978, LINC01992, LINC02024, LINC02029, LINC02052, LINC02068, LINC02202, LINC02226, LINC02288,
LINC02328, LINC02343, LINC02356, LINC02366, LINC02387, LINC02408, LINC02418, LINC02453, LINC02458, LINC02482, LINC02518, LINC02593, LINC02608, LINC02611, LINC02652, LINC02716, LINC02722, LINC02724, LINC02727, LINC02752, LINC02777, LINC02831, LINC02841, LINC02845, LINC02851,
LINC02889, LINC02901, LINC02950, LINC02965, LINC02980, LINC02984, LINC02985, LINC02987, LINC03007, LINC03008, LINC03009, LINC03011, LINC03018, LINC03048, LINC03064, LINC03100, LINC03107, LINC03122, LINC03146, LINC03235, LINS1, LIPA, LIPH, LIPT2, LIPT2-AS1,
LIX1L-AS1, LLPH, LLPH-DT, LMAN1, LMAN2, LMAN2L, LMBR1, LMBR1L, LMBRD1, LMBRD2, LMCD1, LMNB2, LMNTD1, LMNTD2, LMO4, LMO7, LMTK2, LNC-LBCS, LNCATV, LNCMB1, LNCOC1, LNP1, LNPEP, LNX1, LOC100129434,
LOC100130612, LOC100288637, LOC100289230, LOC100419318, LOC100420127, LOC100421622, LOC100422287, LOC100422399, LOC100505774, LOC100506235, LOC100507053, LOC100507250, LOC100652758, LOC100996437, LOC100996660, LOC101927259, LOC101927608, LOC101927687, LOC101927702, LOC101928053, LOC101928565, LOC101928893, LOC101929408, LOC101929609, LOC101929657,
LOC102546299, LOC102723413, LOC102723878, LOC102724768, LOC105369147, LOC105369167, LOC105369728, LOC105370103, LOC105370532, LOC105370777, LOC105370906, LOC105370921, LOC105371240, LOC105371430, LOC105371757, LOC105372295, LOC105372480, LOC105372705, LOC105372710, LOC105373888, LOC105374041, LOC105374088, LOC105375050, LOC105375341, LOC105375743,
LOC105377134, LOC105377329, LOC107984643, LOC107986277, LOC107986337, LOC107986448, LOC122526780, LOC124900192, LOC124900217, LOC124900246, LOC124900275, LOC124900316, LOC124900339, LOC124900361, LOC124900425, LOC124900481, LOC124901405, LOC124901582, LOC124901990, LOC124902108, LOC124902280, LOC124902453, LOC124902477, LOC124902629, LOC124902769,
LOC124903031, LOC124903931, LOC124903956, LOC124904039, LOC124904048, LOC124904154, LOC124904242, LOC124904695, LOC124904890, LOC124904917, LOC124905068, LOC124906209, LOC124906380, LOC124907890, LOC124909376, LOC127814295, LOC646012, LOC93463, LOH12CR2, LONP2, LONRF1, LOX, LOXL1-AS1, LPAR1, LPAR6,
LPCAT3, LPIN3, LPP, LPXN, LRAT, LRATD1, LRATD2, LRBA, LRCH3, LRCH4, LRFN4, LRIG2, LRIG2-DT, LRIG3, LRIG3-DT, LRMDA, LRP10, LRP12, LRP2BP, LRP3, LRP4-AS1, LRPPRC, LRR1, LRRC1, LRRC2,
LRRC23, LRRC27, LRRC28, LRRC31, LRRC36, LRRC37A3, LRRC37A5P, LRRC37B, LRRC40, LRRC41, LRRC46, LRRC47, LRRC49, LRRC4C, LRRC56, LRRC57, LRRC59, LRRC61, LRRC63, LRRC74B, LRRC8A, LRRC8D, LRRC9, LRRD1, LRRFIP2,
LRRIQ3, LRRK1, LRRTM3, LRSAM1, LRWD1, LSG1, LSM1, LSM10, LSM11, LSM14A, LSM3, LSM4, LSM5, LSM6, LSM7, LSM8, LSR, LTA4H, LTAP1, LTBP3, LTBP4, LTBR, LTN1, LTV1, LUC7L,
LUC7L2, LUC7L3, LURAP1L, LURAP1L-AS1, LUZP1, LUZP2, LXN, LYAR, LYN, LYPD4, LYPD5, LYPLA1, LYPLA2, LYPLAL1, LYPLAL1-DT, LYRM2, LYRM7, LYSMD1, LZIC, LZTFL1, LZTR1, LZTS3, M6PR, MAB21L3, MACF1,
MACIR, MACROD1, MACROD2, MACROH2A2, MAD1L1, MAD2L1, MAD2L1BP, MAEA, MAF1, MAGED2, MAGEH1, MAGI1, MAGI1-IT1, MAGI3, MAGOH, MAGOH-DT, MAGOHB, MAGT1, MAIP1, MAJIN, MAK16, MALAT1, MALL, MALSU1, MAML2,
MAML3, MAN1A2, MAN1B1, MAN1B1-DT, MAN1C1, MAN2A2, MAN2C1, MANBA, MANBAL, MANSC1, MAP1LC3A, MAP2K1, MAP2K4P1, MAP2K5, MAP2K5-DT, MAP2K6, MAP3K11, MAP3K13, MAP3K19, MAP3K20, MAP3K5, MAP3K6, MAP3K7, MAP3K9, MAP3K9-DT,
MAP4, MAP4K1, MAP4K1-AS1, MAP4K3, MAP4K3-DT, MAP4K5, MAP7-AS1, MAP9, MAPDA, MAPK1, MAPK10, MAPK14, MAPK1IP1L, MAPK4, MAPK6, MAPK6-DT, MAPK7, MAPK8, MAPK8IP3, MAPK9, MAPK9-DT, MAPKAP1, MAPKAPK2, MAPKAPK5, MAPKAPK5-AS1,
MAPKBP1, MAPRE2, MAPT, MARCHF5, MARCHF6, MARCHF6-DT, MARCHF7, MARCHF8, MARCHF9, MARCKS, MARK1, MARK2, MARS1, MARS2, MARVELD1, MARVELD2, MASP1, MAST1, MAST4, MASTL, MATCAP2, MATR3, MAVS, MAX, MB,
MBD1, MBD2, MBD3, MBD4, MBD5, MBD6, MBIP, MBNL1, MBNL2, MBOAT1, MBP, MBTD1, MBTPS1, MBTPS2, MCAM, MCCC1, MCEE, MCF2L2, MCFD2, MCM2, MCM3AP, MCM4, MCM5, MCM6, MCM7,
MCM8, MCM8-AS1, MCM9, MCMBP, MCMDC2, MCOLN1, MCRIP2, MCRS1, MCTP1, MCTS1, MCTS2, MDC1, MDH1, MDH1B, MDH2, MDM2, MDM4, MDN1, MDP1, MDS2, ME2, ME3, MEA1, MECR, MED1,
MED10, MED12L, MED13L, MED14, MED15, MED17, MED18, MED19, MED20, MED21, MED22, MED23, MED24, MED25, MED26, MED27, MED29, MED30, MED4, MED7, MED8, MED9, MEF2A, MEGF6, MEGF8,
MEIS1, MEIS2, MELK, MEMO1, MEN1, MEPCE, MESD, MESP1, MEST, MET, METAP1, METAP1D, METAP2, Metazoa_SRP, METTL13, METTL14-DT, METTL15, METTL16, METTL18, METTL21A, METTL23, METTL25, METTL25B, METTL26, METTL2A,
METTL2B, METTL3, METTL4, METTL5, METTL6, METTL8, METTL9, MEX3C, MFAP1, MFAP3, MFF, MFF-DT, MFN1, MFSD1, MFSD11, MFSD6, MFSD8, MGAT1, MGAT2, MGAT5, MGAT5B, MGLL, MGME1, MGP, MGRN1,
MGST1, MGST2, MGST3, MIA2, MIA2-AS1, MIA3, MIATNB, MIB1, MIB2, MICA, MICAL1, MICAL2, MICAL3, MICU2, MID1, MID1IP1, MIDEAS, MIEF1, MIEF2, MIEN1, MIF, MIF4GD, MIF4GD-DT, MIGA1, MIGA2,
MIMS1, MINCR, MINDY2, MINDY2-DT, MINDY3, MINPP1, MIOS, MIPEP, MIPEPP3, MIR1273C, MIR1284, MIR1286, MIR1289-1, MIR1302-3, MIR1302-4, MIR153-1, MIR17HG, MIR190B, MIR191, MIR203A, MIR2113HG, MIR22HG, MIR3124, MIR3143, MIR3165,
MIR3173, MIR3174, MIR3190, MIR3195, MIR3199-2, MIR320A, MIR3622B, MIR3665, MIR3678, MIR3912, MIR3913-1, MIR3928, MIR3934, MIR3978, MIR4251, MIR4256, MIR4258, MIR4259, MIR4279, MIR4446, MIR4453HG, MIR4458HG, MIR4470, MIR4482, MIR449C,
MIR4512, MIR4515, MIR4519, MIR4522, MIR4536-1, MIR4638, MIR4661, MIR4665, MIR4669, MIR4674, MIR4708, MIR4716, MIR4727, MIR4733, MIR4754, MIR4755, MIR4757, MIR4790, MIR4795, MIR4799, MIR5087, MIR5091, MIR5188, MIR548AL, MIR567,
MIR5694, MIR5696, MIR5707, MIR5708, MIR6068, MIR6070, MIR618, MIR623, MIR633, MIR635, MIR638, MIR6715A, MIR6715B, MIR6781, MIR6790, MIR6815, MIR6853, MIR7155, MIR760, MIR762HG, MIR7851, MIR8059, MIR8074, MIR9-3HG, MIR933,
MIR99AHG, MIRLET7I, MIRLET7IHG, MIS12, MIS18BP1, MISFA, MITD1, MITF, MIX23, MKLN1, MKLN1-AS, MKNK1, MKNK2, MKRN1, MKRN2, MKRN2OS, MLEC, MLF2, MLH1, MLH3, MLLT10, MLLT3, MLST8, MLXIP, MMAB,
MMACHC, MMADHC, MME, MMP10, MMP24, MMP24OS, MMP26, MMRN1, MMS22L, MMUT, MNAT1, MNMIP1, MNS1, MOB1B, MOB3A, MOB3C, MOB4, MOCOS, MOCS3, MOGAT1, MOGAT2, MOGS, MOK, MON2, MORC2,
MORC3, MORF4L1, MORN1, MORN2, MORN4, MORN5, MOSPD1, MOV10, MPC2, MPHOSPH10, MPHOSPH10P1, MPHOSPH8, MPHOSPH9, MPI, MPIG6B, MPLKIP, MPP4, MPPE1, MPV17, MPV17L, MPV17L2, MPZL1, MPZL2, MPZL3, MRAS,
MRE11, MRFAP1, MRFAP1L1, MRFAP1L2, MRM1, MRM3, MRNIP, MRNIP-DT, MRO, MRPL1, MRPL10, MRPL11, MRPL12, MRPL13, MRPL15, MRPL16, MRPL17, MRPL18, MRPL19, MRPL20, MRPL20-AS1, MRPL21, MRPL22, MRPL24, MRPL27,
MRPL3, MRPL30, MRPL32, MRPL33, MRPL34, MRPL35, MRPL37, MRPL38, MRPL39, MRPL4, MRPL40, MRPL41, MRPL43, MRPL44, MRPL45, MRPL46, MRPL47, MRPL48, MRPL49, MRPL50, MRPL51, MRPL52, MRPL53, MRPL57, MRPL58,
MRPL9, MRPS10, MRPS11, MRPS12, MRPS14, MRPS15, MRPS16, MRPS17, MRPS18A, MRPS18B, MRPS18C, MRPS2, MRPS21, MRPS22, MRPS23, MRPS24, MRPS25, MRPS26, MRPS27, MRPS28, MRPS30, MRPS30-DT, MRPS31, MRPS31P5, MRPS33,
MRPS34, MRPS35, MRPS5, MRPS7, MRRF, MRS2, MRTFA, MRTFB, MRTO4, MS4A12, MSANTD2, MSANTD2-AS1, MSANTD4, MSH2, MSI2-AS1, MSL1, MSL2, MSMO1, MST1, MST1R, MSX2, MT-CYB, MT-ND1, MT-ND4, MT-ND5,
MT-ND6, MT-RNR1, MT-TA, MT-TC, MT-TE, MT-TF, MT-TH, MT-TI, MT-TL1, MT-TL2, MT-TN, MT-TP, MT-TS2, MT-TT, MT-TY, MT1X, MT2A, MTA2, MTAP, MTARC1, MTARC2, MTBP, MTCL2, MTCL3, MTCO3P12,
MTDH, MTERF1, MTERF3, MTERF4, MTF1, MTF2, MTFMT, MTFR1L, MTG1, MTG2, MTHFD2, MTHFS, MTIF2, MTLN, MTMR12, MTMR2, MTMR3, MTMR4, MTMR9, MTNAP1, MTND5P11, MTO1, MTOR, MTPAP, MTR,
MTREX, MTRF1, MTRF1L, MTRFR, MTRR, MTSS1, MTUS1-DT, MTX2, MUC15, MUC6, MUL1, MUS81, MVB12A, MVK, MX1, MX2, MXD1, MXI1, MYADM, MYBBP1A, MYBL1, MYBPC1, MYCBP, MYCBP2, MYEOV,
MYG1, MYL12-AS1, MYL12A, MYL12B, MYL5, MYL6B, MYLIP, MYLK, MYNN, MYO10, MYO18A, MYO19, MYO1B, MYO1C, MYO1E, MYO9A, MYO9B, MYOM1, MYOT, MYRIP, MYSM1, MYT1, MZF1, MZT2B, N4BP1,
N4BP2L2, NAA16, NAA20, NAA25, NAA30, NAA35, NAA40, NAA50P2, NAA80, NAAA, NAALADL2, NAB2, NABP1, NABP2, NACA, NACA4P, NADK, NADK2, NADSYN1, NAE1, NAF1, NAGA, NAGK, NAIF1, NAMPT,
NAMPT-AS1, NANP, NAP1L4, NAPA, NAPEPLD, NAPG, NAPRT, NARF, NARF-AS2, NARS1, NARS2, NAT10, NAV2-AS3, NAV3, NAXD, NBEA, NBEAL1, NBN, NBPF1, NBPF3, NBR1, NCAM1, NCAM1-AS2, NCAPD2, NCAPD3,
NCAPG2, NCAPH, NCBP1, NCBP2, NCBP2AS2, NCBP3, NCDN, NCEH1, NCK1, NCK1-DT, NCKAP5, NCKAP5L, NCKIPSD, NCOA1, NCOA2, NCOA3, NCOA4, NCOA5, NCOA7, NCOR1, NCOR2, NCSTN, NDC1, NDC80, NDEL1,
NDFIP2, NDFIP2-AS1, NDRG1, NDRG2, NDUFA10, NDUFA11, NDUFA12, NDUFA13, NDUFA2, NDUFA3, NDUFA5, NDUFA6, NDUFA6-DT, NDUFA7, NDUFA8, NDUFA9, NDUFAB1, NDUFAF1, NDUFAF2, NDUFAF3, NDUFAF5, NDUFAF6, NDUFAF7, NDUFB1, NDUFB2,
NDUFB2-AS1, NDUFB3, NDUFB5, NDUFB6, NDUFB7, NDUFB9, NDUFC1, NDUFC2, NDUFC2-KCTD14, NDUFS1, NDUFS2, NDUFS3, NDUFS4, NDUFS5, NDUFS7, NDUFS8, NDUFV1, NDUFV1-DT, NDUFV2, NDUFV2-AS1, NDUFV3, NEAT1, NEB, NEBL, NECAB3,
NECAP1, NECAP2, NECTIN1, NECTIN3, NECTIN4, NEDD1, NEDD4, NEDD4L, NEDD8, NEDD8-MDP1, NEDD9, NEFM, NEIL1, NEK1, NEK10, NEK11, NEK3, NEK4, NEK5, NEK7, NEK8, NEK9, NELFA, NELFB, NELFCD,
NELFE, NEMF, NEMP1, NEO1, NET1, NETO1, NEU3, NEURL3, NEURL4, NF1, NF2, NFATC2, NFATC4, NFE2L1, NFE2L1-DT, NFE2L2, NFIA, NFIB, NFIC, NFIX, NFKB1, NFKB2, NFKBIA, NFKBIB, NFKBIL1,
NFKBIZ, NFS1, NFX1, NFXL1, NFYB, NGDN, NGEF, NGLY1, NGRN, NHEJ1, NHERF1, NHLRC2, NHLRC3, NHP2, NHSL1, NHSL3, NICOL1, NIF3L1, NIFK-AS1, NIN, NIP7, NIPA1, NIPA2, NIPAL1, NIPAL3,
NIPBL, NIPSNAP1, NIPSNAP2, NIPSNAP3B, NIT2, NKAIN4, NKAP, NKAPD1, NKAPP1, NKIRAS1, NKTR, NLE1, NLGN1, NLGN2, NLK, NLRC5, NLRP14, NLRX1, NMD3, NME1, NME1-NME2, NME2, NME6, NME7, NMI,
NMNAT1, NMRAL1, NMRK1, NMT1, NMT2, NNMT, NNT, NOA1, NOAZFP, NOB1, NOBOX, NOC2L, NOC3L, NOC4L, NOL10, NOL11, NOL12, NOL6, NOL7, NOL8, NOL9, NOLC1, NOM1, NONO, NOP10,
NOP14, NOP16, NOP2, NOP56, NOP58, NOP9, NORAD, NOSIP, NOSTRIN, NOX5, NOXA1, NPAS1, NPAT, NPC1, NPDC1, NPEPPSP1, NPHP3, NPHP3-ACAD11, NPHP4, NPL, NPLOC4, NPM1, NPNT, NPRL2, NPTN,
NPTX2, NQO1, NQO1-DT, NR1D2, NR1H2, NR1H3, NR2C1, NR2C2, NR2F2, NR4A1, NR4A2, NR4A3, NRBF2, NRBP1, NRDC, NREP, NRF1, NRG4, NRGN, NRIP1, NRL, NRP1, NRXN1, NRXN2, NRXN3,
NSA2, NSD1, NSD2, NSD3, NSFL1C, NSG2, NSL1, NSMCE1, NSMCE1-DT, NSMCE2, NSMCE3, NSRP1, NSUN2, NSUN3, NSUN4, NSUN5, NSUN6, NT5C3A, NT5M, NTAN1, NTF3, NTM, NTM-AS3, NTNG2, NUBPL,
NUCB1, NUCB2, NUCKS1, NUCLEOLIN, NUDC, NUDCD2, NUDT13, NUDT15, NUDT19, NUDT2, NUDT21, NUDT22, NUDT3, NUDT5, NUDT6, NUDT8, NUDT9, NUF2, NUFIP1, NUFIP2, NUMA1, NUP107, NUP133, NUP155, NUP160,
NUP188, NUP205, NUP210L, NUP214, NUP35, NUP37, NUP42, NUP43, NUP54, NUP58, NUP85, NUP88, NUP93, NUP93-DT, NUP98, NUPR1, NUS1, NUSAP1, NUTM1, NVL, NWD1, NXF1, NXN, NXPE3, OAS1,
OAS3, OAZ1, OAZ2, OAZ3, OBI1, OCA2, OCEL1, OCIAD1, OCIAD2, OCLN, ODAD1, ODAD3, ODAD4, ODAM, ODF2, ODF2L, ODR4, OFD1, OGA, OGDH, OGDHL, OGFOD1, OGFOD2, OGFOD3, OGFR,
OGFRL1, OGG1, OGT, OIP5, OIP5-AS1, OLFM1, OLMALINC, OMA1, OPA1, OPA3, OR1X5P, OR2J3, OR7A5, OR7E47P, ORC1, ORC2, ORC3, ORC4, ORC5, ORMDL1, ORMDL2, ORMDL3, OS9, OSBPL10, OSBPL5,
OSBPL7, OSBPL8, OSBPL9, OSCAR, OSER1, OSER1-DT, OSGEP, OSGEPL1, OSGEPL1-AS1, OSGIN2, OSMR, OSR2, OTUB1, OTUD1, OTUD3, OTUD4, OTUD6B, OTUD6B-AS1, OTUD7B, OTULIN, OTULIN-DT, OTX1, OVGP1, OVOL1, OVOL1-AS1,
OVOL2, OXA1L, OXA1L-DT, OXCT1, OXLD1, OXNAD1, OXR1, OXSM, OXSR1, P2RX4, P2RY6, P3H2, P3H2-AS1, P4HA1, P4HB, P4HTM, PA2G4, PAAF1, PABIR1, PABIR3, PABPC1, PACC1, PACS1, PACSIN1, PACSIN2,
PAF1, PAFAH1B2, PAFAH1B3, PAFAH2, PAG1, PAGR1, PAH, PAIP2, PAIP2B, PAK1, PAK4, PALB2, PALLD, PALMD, PALS1, PAN2, PANK1, PANK1-AS1, PANK2, PAPOLA, PAPOLG, PAPSS1, PARAIL, PARD3B, PARD6B,
PARG, PARGP1, PARK7, PARL, PARN, PARP1, PARP12, PARP14, PARP16, PARP2, PARP3, PARP9, PARPBP, PARS2, PART1, PARVB, PASK, PATJ, PATL1, PATL1-DT, PATL2, PATZ1, PAWR, PAXBP1, PAXBP1-AS1,
PAXIP1, PBK, PBRM1, PBX1, PBX3, PC, PCAT19, PCAT5, PCBD2, PCBP1, PCBP1-AS1, PCBP2, PCBP4, PCCA, PCCB, PCDH1, PCDHB14, PCDHB5, PCDHB8, PCDHGA5, PCED1A, PCED1B, PCF11, PCGF1, PCGF3-AS1,
PCID2, PCIF1, PCLAF, PCLO, PCM1, PCMT1, PCMTD1, PCMTD2, PCNA, PCNP, PCNX2, PCNX3, PCNX4, PCNX4-DT, PCSK1, PCSK6, PCSK9, PCTP, PCYT1A, PDAP1, PDCD10, PDCD11, PDCD2, PDCD2L, PDCD4,
PDCD6, PDCD6IP, PDCD7, PDCL, PDCL3, PDE11A, PDE1B, PDE3B, PDE4B, PDE4D, PDE6D, PDE7A, PDE7B, PDE7B-AS1, PDE8A, PDE9A, PDF, PDGFB, PDGFRB, PDGFRL, PDIA3, PDIA4, PDIK1L, PDK1, PDK3,
PDK4, PDLIM5, PDLIM7, PDP1, PDRG1, PDS5A, PDS5B, PDSS1, PDXK, PDZD11, PDZD2, PDZD8, PEAK1, PECR, PEDS1, PEDS1-UBE2V1, PEF1, PELI1, PEMT, PER2, PES1, PET117, PEX1, PEX10, PEX12,
PEX13, PEX14, PEX16, PEX19, PEX2, PEX26, PEX3, PEX39, PEX6, PEX7, PF4, PFAS, PFDN1, PFDN4, PFDN5, PFDN6, PFKFB2, PFKFB3, PFKFB4, PFKM, PFN2, PGAM1, PGAM5, PGAP1, PGAP2,
PGAP3, PGBD1, PGBD2, PGBD4, PGC, PGCKA1, PGD, PGGT1B, PGK1, PGLS, PGLS-DT, PGLYRP2, PGM1, PGM2, PGM2L1, PGM3, PGRMC2, PGS1, PHACTR4, PHAX, PHB1, PHB2, PHC1, PHC2, PHC3,
PHETA1, PHF1, PHF12, PHF13, PHF14, PHF19, PHF21B, PHF23, PHF3, PHF5A, PHF6, PHF7, PHF8, PHGDH, PHGR1, PHIP, PHKA1, PHKB, PHKG1, PHLDA1, PHLDB1, PHLDB2, PHLDB3, PHOSPHO2, PHPT1,
PHRF1, PHTF2, PHYHIPL, PI4K2A, PI4KA, PICALM, PIDD1, PIERCE1, PIERCE2, PIGA, PIGB, PIGBOS1, PIGC, PIGF, PIGG, PIGH, PIGK, PIGL, PIGM, PIGN, PIGO, PIGO-AS1, PIGP, PIGS, PIGT,
PIGU, PIGW, PIH1D1, PIH1D2, PIK3AP1, PIK3C2A, PIK3CA, PIK3CB, PIK3IP1, PIK3R1, PIK3R3, PIK3R4, PIKFYVE, PIP4K2B, PIP5KL1, PIPOX, PISD, PITHD1, PITPNA, PITPNA-AS1, PITPNB, PITPNM1, PITPNM2, PIWIL2, PIWIL4,
PJVK, PKD2L2, PKHD1, PKHD1L1, PKIA, PKIB, PKM, PKMYT1, PKN2, PKNOX1, PKNOX2-DT, PKP1, PKP2, PKP3, PKP4, PLA1A, PLA2G2A, PLA2G4B, PLA2G4C, PLA2G4E, PLA2G4F, PLA2G6, PLA2G7, PLAA, PLAAT3,
PLAAT4, PLAC8, PLAG1, PLAT, PLCB4, PLCD1, PLCXD2, PLD1, PLD3, PLEC, PLEKHA5, PLEKHA6, PLEKHA8, PLEKHA8P1, PLEKHB1, PLEKHD1, PLEKHF2, PLEKHG5, PLEKHH1, PLEKHH3, PLEKHJ1, PLEKHM3, PLGRKT, PLIN2, PLK2,
PLK4, PLPBP, PLPP1, PLPP3, PLPP5, PLPP6, PLPPR1, PLSCR4, PLXDC1, PLXNB1, PMAIP1, PMEL, PMF1, PMF1-BGLAP, PMP22, PMPCA, PMPCB, PMS1, PMS2, PMS2CL, PMS2P3, PMS2P4, PMVK, PNISR, PNKD,
PNKP, PNMT, PNN, PNO1, PNP, PNPLA4, PNPLA6, PNPLA7, PNPLA8, PNPO, PNPT1, PNRC1, PNRC2, POC1A, POC1B-GALNT4, POC5, POFUT3, POFUT4, POGK, POGLUT2, POLA1, POLA2, POLD1, POLD3, POLD4,
POLDIP2, POLDIP3, POLE, POLE2, POLE3, POLE4, POLG, POLG-DT, POLG2, POLH, POLK, POLL, POLM, POLN, POLQ, POLR1A, POLR1B, POLR1C, POLR1E, POLR1F, POLR1G, POLR1H, POLR1HASP, POLR2B, POLR2C,
POLR2D, POLR2E, POLR2F, POLR2H, POLR2I, POLR2J3-UPK3BL2, POLR2J4, POLR2K, POLR2M, POLR3A, POLR3B, POLR3C, POLR3D, POLR3F, POLR3GL, POLR3K, POM121, POM121C, POMGNT1, POMK, POMP, POMT1, PON2, POP4, POP5,
POP7, POR, POT1, POU2F1, POU2F3, POU6F2, PPA2, PPARD, PPCDC, PPCS, PPDPF, PPEF1, PPFIA1, PPFIA3, PPFIBP1, PPFIBP2, PPHLN1, PPIA, PPIB, PPIC, PPID, PPIE, PPIG, PPIH, PPIL2,
PPIL3, PPIL4, PPIL6, PPIP5K2, PPM1A, PPM1B, PPM1D, PPM1F, PPM1G, PPM1H, PPM1K, PPM1K-DT, PPM1L, PPME1, PPOX, PPP1CA, PPP1CB, PPP1R10, PPP1R11, PPP1R12A, PPP1R12A-AS1, PPP1R12B, PPP1R12C, PPP1R13L, PPP1R14B,
PPP1R14B-AS1, PPP1R15A, PPP1R2, PPP1R21, PPP1R35, PPP1R35-AS1, PPP1R37, PPP1R3C, PPP1R7, PPP1R8, PPP2CA, PPP2CB, PPP2R1A, PPP2R1B, PPP2R2C, PPP2R3B, PPP2R3C, PPP2R5B, PPP2R5D, PPP2R5E, PPP3CA, PPP3CA-DT, PPP3CB, PPP3CB-AS1, PPP3R1,
PPP4R2, PPP4R3A, PPP4R3B, PPP4R3B-DT, PPP5D1P, PPP6C, PPP6R1, PPP6R3, PPT1, PPT2, PPT2-EGFL8, PPTC7, PPWD1, PRAC1, PRAC2, PRADC1, PRANCR, PRC1, PRCC, PRCP, PRDM1, PRDM10, PRDM16, PRDM2, PRDM4,
PRDX1, PRDX2, PRDX3, PRDX4, PRDX5, PRDX6, PRELID3A, PRELID3BP5, PREP, PREPL, PREX2, PRH1, PRH1-PRR4, PRICKLE1, PRIM1, PRIMPOL, PRKAA1, PRKAA2, PRKAB1, PRKAB1-AS1, PRKAB2, PRKACB, PRKAG2, PRKAG2-AS2, PRKAR1A,
PRKAR2A, PRKAR2A-AS1, PRKCD, PRKCE, PRKCH, PRKCH-AS2, PRKCI, PRKCSH, PRKCZ, PRKD2, PRKDC, PRKG2, PRKRA, PRKRIP1, PRLR, PRMT1, PRMT2IP, PRMT3, PRMT5, PRMT5-DT, PRMT6, PRMT7, PRMT9, PRNP, PROCA1,
PROCR, PROM2, PRORP, PRORSD1P, PROS1, PROSER1, PROSER2, PROSER2-AS1, PROSER3, PROX2, PRPF18, PRPF19, PRPF3, PRPF31, PRPF38A, PRPF38B, PRPF39, PRPF39-DT, PRPF4, PRPF40A, PRPF40B, PRPF6, PRPH, PRPSAP2, PRR11,
PRR13, PRR14L, PRR15L, PRR18, PRR3, PRR4, PRRC1, PRRC2A, PRRC2C, PRRG2, PRRT1, PRRT1B, PRRT3, PRRT3-AS1, PRSS16, PRSS23, PRTFDC1, PRUNE1, PRUNE2, PSCA, PSD4, PSEN2, PSENEN, PSIP1, PSMA1,
PSMA2, PSMA3, PSMA3-AS1, PSMA4, PSMA5, PSMA6, PSMB1, PSMB4, PSMB6, PSMB7, PSMB8, PSMB8-AS1, PSMB9, PSMC1, PSMC2, PSMC4, PSMC5, PSMD1, PSMD11, PSMD12, PSMD13, PSMD14, PSMD14-DT, PSMD3, PSMD4,
PSMD5, PSMD6, PSMD7, PSMD7-DT, PSMD8, PSMD9, PSME1, PSME2, PSME3, PSMF1, PSMG1, PSMG2, PSMG3, PSMG3-AS1, PSMG4, PSPH, PSRC1, PSTK, PTAR1, PTBP1, PTBP2, PTBP3, PTCD1, PTCD2, PTCD3,
PTCH1, PTDSS1, PTDSS2, PTEN, PTENP1, PTGER4, PTGES, PTGES2, PTGES2-DT, PTGES3, PTGES3L, PTGES3L-AARSD1, PTGFR, PTGR1, PTGR2, PTGR3, PTH1R, PTK2, PTK2B, PTK6, PTP4A1, PTPA, PTPN1, PTPN11, PTPN12,
PTPN14, PTPN18, PTPN2, PTPN21, PTPN23-DT, PTPN3, PTPN4, PTPN9, PTPRA, PTPRG, PTPRK, PTPRM, PTPRT-AS1, PTRH2, PTRHD1, PTS, PUF60, PUM1, PUM2, PUM3, PURA, PURB, PUS10, PUS7, PUS7L,
PVALEF, PVT1, PWP1, PWWP2A, PWWP3A, PXMP2, PXN-AS1, PXT1, PXYLP1, PYCR2, PYGL, PYGO2, PYM1, PYROXD1, PYROXD2, PYURF, QARS1, QPCT, QPCTL, QRFP, QRICH1, QRSL1, QTGAL, QTMAN, QTRT2,
R3HCC1, R3HCC1L, R3HDM2, R3HDM2-DT, RAB10, RAB11A, RAB11FIP2, RAB14, RAB17, RAB17-DT, RAB18, RAB19, RAB1A, RAB1B, RAB20, RAB21, RAB23, RAB25, RAB26, RAB27A, RAB27B, RAB2A, RAB2B, RAB30, RAB30-DT,
RAB33B, RAB33B-AS1, RAB35, RAB37, RAB3C, RAB3GAP1, RAB3GAP2, RAB40B, RAB5A, RAB5B, RAB5IF, RAB6A, RAB6C-AS1, RAB7A, RAB8A, RAB8B, RABAC1, RABEP1, RABEP2, RABEPK, RABGAP1, RABGAP1L, RABGAP1L-DT, RABGEF1, RABGGTA,
RABGGTB, RABIF, RABL3, RAC1, RAC3, RACGAP1, RACK1, RAD1, RAD17, RAD18, RAD21, RAD21-AS1, RAD23A, RAD23B, RAD50, RAD51AP1, RAD51B, RAD51C, RAD51D, RAD52, RAD54B, RAD54L, RAD9A, RAD9B, RADIL,
RAE1, RAET1E, RAET1L, RAF1, RAG1, RAI14, RALA, RALBP1, RALGAPA1, RALGAPB, RALGDS, RALY, RAMAC, RAN, RANBP1, RANBP10, RANBP2, RANBP3L, RANBP6, RANGAP1, RAP1B, RAP1GAP2, RAP1GAP2-AS1, RAP2A, RAP2B,
RAP2C, RAP2C-AS1, RAPGEF6, RAPH1, RARG, RARS1, RARS2, RASA1, RASAL2, RASGEF1B, RASGRF1, RASGRP2, RASGRP3, RASL10B, RASSF5, RASSF6, RASSF7, RASSF9, RBAK, RBAK-RBAKDN, RBBP4, RBBP5, RBBP8, RBBP8NL, RBBP9,
RBCK1, RBFOX2, RBIS, RBKS, RBL2, RBM11, RBM12, RBM12B, RBM12B-DT, RBM14, RBM14-RBM4, RBM15, RBM15-AS1, RBM15B, RBM18, RBM19, RBM20, RBM22, RBM23, RBM25, RBM26, RBM26-AS1, RBM27, RBM27-POU4F3, RBM28,
RBM33, RBM33-DT, RBM34, RBM38, RBM39, RBM4, RBM42, RBM43, RBM45, RBM47, RBM48, RBM4B, RBM5, RBM6, RBM7, RBM8A, RBMS2, RBMS3-AS2, RBMX, RBMXL1, RBPJ, RBSN, RC3H1, RC3H1-DT, RC3H2,
RCAN1, RCC1, RCC1L, RCCD1, RCE1, RCHY1, RCL1, RCOR2, RDH10, RDH13, RDH14, RDM1, RECQL, REELD1, REEP1, REEP3, REL, REL-DT, RELA, RELCH, REP15, REPIN1, REPIN1-AS1, REPS1, RER1,
RERE, RERG, RESF1, REST, RETREG1-AS1, RETREG2, RETREG3, RETSAT, REV1, REV3L, REXO2, REXO4, REXO5, RF02164, RFC1, RFC2, RFC3, RFC4, RFC5, RFESD, RFK, RFPL2, RFT1, RFWD3, RFX2,
RFX2-AS1, RFX3, RFX4, RFXANK, RGL1, RGL2, RGMB, RGMB-AS1, RGS12, RGS14, RGS20, RGS22, RGS3, RGS5, RGS9BP, RHBDD1, RHBDD2, RHBDD3, RHEBL1, RHNO1, RHOA, RHOBTB3, RHOC, RHOD, RHOF,
RHOG, RHOH, RHOT1, RHPN1-AS1, RIC3, RIC3-DT, RIC8B, RICTOR, RIDA, RIF1, RIGI, RILP, RIMKLB, RIMOC1, RIMS1, RIN2, RING1, RINT1, RIOK2, RIOK3, RIOX2, RIPK4, RIT1, RLF, RLIG1,
RLIM, RMC1, RMDN1, RMDN3, RMI1, RMND1, RMND5B, RMP24, RMP64, RN7SKP114, RN7SKP175, RN7SKP220, RN7SL181P, RN7SL2, RN7SL20P, RN7SL342P, RN7SL346P, RN7SL382P, RN7SL496P, RN7SL521P, RN7SL525P, RN7SL670P, RN7SL688P, RN7SL72P, RN7SL736P
